Gene-disease associations from all sources, text mining included, DisGeNET
Organism: Homo sapiens

Partial duplication of the distal phalanx of the 3rd finger: FGFR2, TWIST1
Partial duplication of the distal phalanx of the hallux: CANT1
Partial duplication of the proximal phalanx of the 3rd finger: CHSY1
Partial fusion of carpals: FLNA
Partial fusion of tarsals: FLNA
Partial hypopituitarism: GH1
Partial nephrogenic diabetes insipidus: AVPR2, AQP2
Partial or complete agenesis of corpus callosum: DHCR7, FOXG1, PTCH1, PUF60, FOXP1
Partial stenosis: VWF
Partial trisomy of chromosome 17: PMP22, PXMP2
Partially duplicated kidney: GP1BA, GP1BB, GP9, KMT2D
Passenger lymphocyte syndrome: ABO, MS4A1, KRT20
Passive Cutaneous Anaphylaxis: PPARG
Pasteurellaceae Infections: CP, CRP, HP
Patchy demyelination of subcortical white matter: ERCC8, ERCC6
Patchy hypo- and hyperpigmentation: LMNA, SMS, UBE2A
Patchy hypopigmentation of hair: CHN1, MAFB, COL25A1
Patchy osteosclerosis: MTAP, TBCE, SQSTM1
Patchy palmoplantar keratoderma: DSP, KDSR, GJA1, GJB3, GJB4
Patchy sclerosis of finger phalanx: GJA1
Patchy variation in bone mineral density: LBR
Patella aplasia, coxa vara, tarsal synostosis: TBX4
Patella baja: F11, PTCRA
Patellar hypoplasia: FLNB, LMX1B, RECQL4, TBX4, ZSWIM6
Patellar subluxation: FBN2, USP9X
Patent Ductus Venosus: PPARG
Patent ductus arteriosus after birth at term: BPTF, PSMD12, PTCH1, SON
Patent or persistent ostium secundum defect (type II): NKX2-5, GATA4, CCN1, NTF3
Patent or persistent sinus venosus defect: NKX2-5, GATA4, CCN1, NTF3
Paternal uniparental disomy of chromosome 20: UROD
Paternal uniparental disomy of chromosome 6: PLAGL1, HYMAI
Pathergy reaction: CRP, ESR1, TNF
Pathognomonic sign: MYH9, MNX1
Pathological Gynecomastia: PRL
Pathological personality NOS: MTA2, SFSWAP, ITSN2
Pattern dystrophy of the retina: PRPH, PRPH2, TST, RHO
Patterned dystrophy of retinal pigment epithelium: CTNNA1, PRPH2, MAPKAPK3
Patulous eustachian tube: SCD
Pauci-immune glomerulonephritis: MTOR, MPO, IGAN1
Paucity of anterior horn motor neurons: GLE1, EXOSC3
